Disease: neurodegeneration with brain iron accumulation 6
Species: Homo sapiens
Database: Alliance of Genome Resources disease annotations
Description: A neurodegeneration with brain iron accumulation that has material basis in autosomal recessive inheritance of mutation in the COASY gene on chromosome 17q21.2.
Identifier: DOID:0110740
Synonyms: COASY protein-associated neurodegeneration; CoPAN; NBIA6; Neurodegeneration with brain iron accumulation due to COASY mutation
Parent terms: is a autosomal recessive disease; is a neurodegeneration with brain iron accumulation
Evidence codes: IAGP association of genotype and phenotype; IEA electronic annotation

Associated genes (2):
- COASY (Coenzyme A synthase): implicated via orthology, IEA based on Coasy (Mmu), Ppat-Dpck (Dme) | implicated, IAGP
- DCAKD (dephospho-CoA kinase domain containing): implicated via orthology, IEA based on CAB5 (Sce)
